# PD170534

Organism: Homo sapiens
Source: Probes & Drugs

Targets (7):
- F10 (coagulation factor X): cellular pActivity 4.5
- F2 (coagulation factor II, thrombin): cellular pActivity 4.7
- KLK14 (kallikrein related peptidase 14): cellular pActivity 4.9
- KLK5 (kallikrein related peptidase 5): covalent; biochemical pActivity 8.25; cellular pActivity 8.25
- KLK8 (kallikrein related peptidase 8): cellular pActivity 5.7
- KLKB1 (kallikrein B1): cellular pActivity 6.7
- ST14 (ST14 transmembrane serine protease matriptase): biochemical pActivity 4.5
